SRSF3 (serine and arginine rich splicing factor 3) (part 6 of 6)
Homo sapiens, GTRD 20.06

Method: at least one ChIP-seq meta-cluster of the factor in the promoter, -1000 to +100 bp from the transcription start site

Bound genes, continued:
SIAH1, SIAH2, SIDT2, SIGIRR, SIGLEC1, SIGLEC10, SIGLEC11, SIGLEC17P, SIGLEC7, SIGLEC9, SIGLECL1, SIGMAR1, SIK2, SIK3, SIKE1, SIL1, SIM2, SIN3A, SIN3B, SINHCAF, SIPA1, SIPA1L1, SIPA1L3, SIRAL2, SIRPA,
SIRT1, SIRT3, SIRT5, SIRT6, SIRT7, SIT1, SIVA1, SIX1, SIX2, SIX3, SIX3-AS1, SIX4, SIX5, SKA3, SKI, SKIC2, SKIC3, SKIDA1, SKIL, SKOR1-AS1, SKP1, SKP2, SLAIN1, SLAIN2, SLAMF8,
SLBP, SLC10A7, SLC11A1, SLC11A2, SLC12A2, SLC12A2-DT, SLC12A4, SLC12A5, SLC12A5-AS1, SLC12A6, SLC12A7, SLC12A8, SLC12A9, SLC12A9-AS1, SLC13A3, SLC13A5, SLC15A3, SLC15A4, SLC16A1, SLC16A3, SLC16A5, SLC16A6, SLC16A7, SLC16A9, SLC17A5,
SLC17A7, SLC17A9, SLC18A2, SLC18B1, SLC19A1, SLC19A2, SLC1A4, SLC1A5, SLC1A7, SLC20A1, SLC20A2, SLC22A1, SLC22A11, SLC22A14, SLC22A17, SLC22A2, SLC22A23, SLC22A3, SLC22A31, SLC22A4, SLC22A5, SLC22A6, SLC22A7, SLC23A1, SLC23A2,
SLC23A3, SLC24A1, SLC25A1, SLC25A10, SLC25A11, SLC25A12, SLC25A13, SLC25A14, SLC25A15, SLC25A16, SLC25A19, SLC25A21, SLC25A22, SLC25A23, SLC25A25, SLC25A26, SLC25A27, SLC25A28, SLC25A29, SLC25A3, SLC25A32, SLC25A34, SLC25A35, SLC25A36, SLC25A37,
SLC25A38, SLC25A39, SLC25A4, SLC25A40, SLC25A42, SLC25A44, SLC25A45, SLC25A46, SLC25A47, SLC25A5, SLC25A5-AS1, SLC25A51, SLC25A51P4, SLC25A52, SLC25A53, SLC25A6, SLC25A6P1, SLC26A1, SLC26A11, SLC26A5, SLC26A6, SLC27A1, SLC27A2, SLC27A3, SLC27A4,
SLC27A5, SLC27A6, SLC29A1, SLC29A2, SLC29A3, SLC29A4, SLC2A1, SLC2A1-DT, SLC2A10, SLC2A11, SLC2A12, SLC2A13, SLC2A14, SLC2A4, SLC2A4RG, SLC2A6, SLC2A7, SLC2A8, SLC2A9, SLC30A1, SLC30A10, SLC30A2, SLC30A3, SLC30A4, SLC30A5,
SLC30A6-DT, SLC30A7, SLC31A1, SLC31A2, SLC33A1, SLC33A2, SLC34A1, SLC34A2, SLC35A1, SLC35A2, SLC35A3, SLC35A4, SLC35B1, SLC35B2, SLC35B3, SLC35C1, SLC35D1, SLC35D2, SLC35D4, SLC35E1, SLC35E2B, SLC35E4, SLC35F1, SLC35F2, SLC35F5,
SLC35F6, SLC35G2, SLC35H1, SLC36A1, SLC36A4, SLC37A1, SLC37A2, SLC37A3, SLC37A4, SLC38A1, SLC38A10, SLC38A12, SLC38A2, SLC38A2-AS1, SLC38A3, SLC38A4, SLC38A4-AS1, SLC38A5, SLC38A6, SLC38A7, SLC38A8, SLC39A1, SLC39A10, SLC39A11, SLC39A13,
SLC39A13-AS1, SLC39A14, SLC39A3, SLC39A5, SLC39A6, SLC39A7, SLC39A8, SLC39A9, SLC3A2, SLC40A1, SLC41A1, SLC41A2, SLC41A3, SLC41A3-AS1, SLC43A1, SLC43A2, SLC43A3, SLC44A3, SLC44A4, SLC45A1, SLC45A2, SLC45A4, SLC46A1, SLC46A2, SLC47A1,
SLC47A2, SLC48A1, SLC49A3, SLC49A4, SLC4A1, SLC4A10, SLC4A11, SLC4A1AP, SLC4A2, SLC4A3, SLC4A5, SLC4A7, SLC4A8, SLC50A1, SLC51A, SLC52A2, SLC52A3, SLC5A11, SLC5A2, SLC5A3, SLC5A4-AS1, SLC5A6, SLC5A7, SLC5A9, SLC60A1,
SLC60A2, SLC60A2-DT, SLC61A1, SLC66A1, SLC66A2, SLC66A3, SLC67A1, SLC67A1-AS, SLC67A2, SLC6A1, SLC6A12, SLC6A13, SLC6A16, SLC6A17, SLC6A19, SLC6A20, SLC6A4, SLC6A6, SLC6A7, SLC6A8, SLC6A9, SLC75A1, SLC7A1, SLC7A10, SLC7A4,
SLC7A5, SLC7A5-AS1, SLC7A6, SLC7A7, SLC7A8, SLC7A9, SLC8A2, SLC8B1, SLC9A1, SLC9A3-OT1, SLC9A3P2, SLC9A4, SLC9A5, SLC9A6, SLC9A8, SLC9B1, SLC9B2, SLCO2B1, SLCO4A1, SLCO5A1, SLCO5A1-AS1, SLF1, SLFN12, SLFN13, SLIRP,
SLIRP-OT1, SLIT1, SLIT2, SLK, SLMAP, SLTM, SLU7, SLX4, SLX4IP, SLX9, SMAD2, SMAD3, SMAD3-AS1, SMAD4, SMAD5, SMAD6, SMAD7, SMAGP, SMAP1, SMAP2, SMARCA1, SMARCA2, SMARCA4, SMARCA5, SMARCAD1,
SMARCAD1-DT, SMARCAL1, SMARCB1, SMARCC1, SMARCC2, SMARCD1, SMARCD2, SMARCD3, SMARCE1, SMARCE1P3, SMBD1P, SMC1A, SMC2, SMC3, SMC4, SMC5, SMC6, SMCHD1, SMCR8, SMDT1, SMG1, SMG1P1, SMG1P3, SMG1P5, SMG5,
SMG6, SMG7, SMG7-AS1, SMG8, SMG9, SMIM1, SMIM10L1, SMIM12, SMIM13, SMIM14, SMIM14-DT, SMIM15, SMIM19, SMIM2-AS1, SMIM22, SMIM24, SMIM26, SMIM29, SMIM30, SMIM32, SMIM35, SMIM43, SMIM47, SMIM5, SMIM7,
SMKR1, SMNDC1, SMO, SMOX, SMPD1, SMPD2, SMPD3, SMPD4, SMPD4BP, SMPD4P1, SMPDL3B, SMS, SMTN, SMU1, SMUG1, SMURF2, SMYD2, SMYD3, SMYD4, SMYD5, SNAI1, SNAI2, SNAI3, SNAI3-AS1, SNAP23,
SNAP25, SNAP25-AS1, SNAP29, SNAP47, SNAP91, SNAPC3, SNAPC4, SNAPC5, SNAPIN, SNCA, SNCG, SND1, SNED1, SNF8, SNHG1, SNHG10, SNHG11, SNHG12, SNHG15, SNHG16, SNHG17, SNHG19, SNHG20, SNHG21, SNHG25,
SNHG29, SNHG3, SNHG31, SNHG32, SNHG33, SNHG4, SNHG5, SNHG7, SNHG8, SNIP1, SNN, SNORA10, SNORA13, SNORA14B, SNORA16A, SNORA17A, SNORA17B, SNORA1B, SNORA21, SNORA24, SNORA24B, SNORA26, SNORA3A, SNORA40, SNORA48,
SNORA50C, SNORA52, SNORA57, SNORA5C, SNORA60, SNORA61, SNORA68, SNORA70F, SNORA71C, SNORA71D, SNORA71E, SNORA73A, SNORA73B, SNORA74D, SNORA78, SNORA7A, SNORA80B, SNORA80D, SNORA84, SNORA9, SNORC, SNORD100, SNORD104, SNORD105, SNORD110,
SNORD115-31, SNORD115-32, SNORD115-33, SNORD12B, SNORD12C, SNORD15A, SNORD17, SNORD1C, SNORD2, SNORD23, SNORD24, SNORD25, SNORD26, SNORD27, SNORD28, SNORD32A, SNORD33, SNORD34, SNORD35A, SNORD36A, SNORD36C, SNORD37, SNORD38A, SNORD38B, SNORD42B,
SNORD43, SNORD46, SNORD48, SNORD49A, SNORD4A, SNORD50B, SNORD52, SNORD54, SNORD55, SNORD56, SNORD57, SNORD58A, SNORD58B, SNORD59A, SNORD60, SNORD61, SNORD63B, SNORD66, SNORD83B, SNORD84, SNORD86, SNORD9, SNORD95, SNORD96A, SNRK,
SNRNP200, SNRNP25, SNRNP27, SNRNP35, SNRNP40, SNRNP48, SNRNP70, SNRPA1, SNRPA1-DT, SNRPB, SNRPC, SNRPD1, SNRPD2, SNRPD3, SNRPE, SNRPF-DT, SNRPG, SNRPN, SNTA1, SNTB1, SNTB2, SNTG1, SNTG2, SNU13, SNUPN,
SNX1, SNX10, SNX10-AS1, SNX11, SNX12, SNX13, SNX14, SNX15, SNX16, SNX17, SNX18, SNX21, SNX22, SNX24, SNX25, SNX29, SNX3, SNX30, SNX30-DT, SNX31, SNX33, SNX4, SNX5, SNX6, SNX8,
SNX9, SOAT1, SOAT2, SOBP, SOCS2, SOCS2-AS1, SOCS3, SOCS3-DT, SOCS4, SOCS5, SOCS6, SOCS7, SOD1, SOD2, SOFU1, SOHLH1, SON, SORBS1, SORBS2, SORBS3, SORD, SORL1, SOS1, SOS2, SOST,
SOWAHB, SOWAHC, SOX12, SOX13, SOX15, SOX18, SOX2-OT, SOX5, SOX6, SOX9-AS1, SP1, SP100, SP110, SP140, SP2, SP3, SP4, SP5, SP6, SP7, SPA17, SPACA5, SPACA6, SPACA6-AS1, SPACA9,
SPAG1, SPAG16, SPAG17, SPAG4, SPAG5, SPAG7, SPAG9, SPART, SPART-AS1, SPAST, SPATA1, SPATA13, SPATA16, SPATA17, SPATA2, SPATA20, SPATA21, SPATA24, SPATA25, SPATA33, SPATA4, SPATA41, SPATA7, SPATA8-AS1, SPATC1,
SPATS1, SPATS2, SPATS2L, SPC25, SPCS1, SPCS2, SPCS3, SPCS3-AS1, SPDEF, SPDL1, SPECC1, SPECC1-DT, SPEF2, SPEG, SPEM1, SPEN, SPEN-AS1, SPESP1, SPG11, SPG21, SPHK1, SPHK2, SPI1, SPICE1, SPIDR,
SPIN1, SPIN2B, SPINDOC, SPINT1, SPINT1-AS1, SPINT2, SPIRE1, SPIRE2, SPMIP4, SPMIP6, SPMIP8, SPN, SPNS1, SPNS2, SPO11, SPOCD1, SPOCK1, SPOCK2, SPON2, SPOP, SPOPL, SPOUT1, SPP1, SPPL2A, SPPL2B,
SPPL2C, SPPL3, SPR, SPRED1, SPRED2, SPRED3, SPRING1, SPRTN, SPRY1, SPRY2, SPRY4, SPRYD3, SPRYD7, SPSB1, SPSB3, SPSB4, SPTAN1, SPTB, SPTBN1, SPTBN2, SPTBN4, SPTBN5, SPTLC1, SPTSSA, SPTSSB,
SPTY2D1, SQLE, SQLE-DT, SQOR, SQSTM1, SRA1, SRBD1, SRC, SRCAP, SRCAP-AS1, SRCIN1, SRD5A1, SRD5A2, SRD5A3, SRD5A3-AS1, SREBF1, SREBF2, SREK1, SREK1IP1, SRF, SRFBP1, SRGAP2C, SRGAP3, SRL, SRM,
SRP14, SRP14-DT, SRP19, SRP54, SRP68, SRP72, SRPK1, SRPK2, SRPK3, SRPRA, SRPRB, SRPX, SRR, SRRD, SRRM1, SRRM2, SRRM2-AS1, SRRM3, SRRM5, SRRT, SRSF1, SRSF11, SRSF2, SRSF3, SRSF4,
SRSF5, SRSF6, SRSF7, SRSF8, SRSF9, SRXN1, SS18, SS18L1, SS18L2, SSB, SSBP1, SSBP2, SSBP3, SSBP4, SSC4D, SSC5D, SSH1, SSH2, SSMEM1, SSPN-AS1, SSPOP, SSR1, SSR2, SSR3, SSR4,
SSR4P1, SSRP1, SSTR5-AS1, SSU72, SSU72-AS1, SSUH2, SSX2IP, ST13, ST13P17, ST13P4, ST14, ST20, ST20-MTHFS, ST3GAL1, ST3GAL2, ST3GAL3, ST3GAL4, ST3GAL5, ST3GAL6, ST6GAL1, ST6GAL2, ST6GALNAC1, ST6GALNAC2, ST6GALNAC4, ST6GALNAC6,
ST6GALNAC6-1, ST7-AS1, ST7-OT4, ST7L, ST8SIA1, ST8SIA6, STAB1, STAG1, STAG2, STAG3, STAG3L3, STAG3L5P, STAM, STAM-DT, STAM2, STAMBP, STAP2, STAR, STARD10, STARD3, STARD3NL, STARD4-AS1, STARD5, STARD6, STARD7,
STARD9, STAT1, STAT2, STAT3, STAT4, STAT4-AS1, STAT5A, STAT5B, STAT6, STAU1, STAU2, STC2, STEAP2, STEAP2-AS1, STEAP3, STEAP3-AS1, STIL, STIM1, STIM1-AS1, STIM2, STIM2-AS1, STING1, STIP1, STK10, STK11,
STK11IP, STK16, STK17B, STK24, STK25, STK26, STK3, STK31, STK32B, STK32C, STK33, STK35, STK36, STK4, STK4-DT, STK40, STKLD1, STMN1, STMN3, STMND1, STMP1, STOM, STOML1, STOML2, STOX1,
STPG1, STRA6, STRADA, STRADB, STRAP, STRBP, STRIP1, STRIP2, STRN, STRN3, STRN4, STT3A, STT3A-AS1, STT3B, STUB1, STUM, STX10, STX11, STX12, STX16, STX17, STX18, STX18-AS1, STX1A, STX1B,
STX3, STX4, STX5, STX5-DT, STX6, STX8, STXBP1, STXBP2, STXBP3, STXBP4, STXBP5, STXBP5-AS1, STXBP5L, STXBP6, STYK1, STYX, STYXL1, SUB1, SUCLA2, SUCLA2-AS1, SUCLG2, SUCLG2-DT, SUCO, SUDS3, SUGCT,
SUGP1, SUGP2, SUGT1, SUGT1-DT, SUGT1P1, SUGT1P3, SUGT1P4-STRA6LP, SUGT1P4-STRA6LP-CCDC180, SULF2, SULT1A1, SULT1A2, SULT1C4, SULT6B1, SUMF2, SUMO1, SUMO2P15, SUMO3, SUMO4, SUN1, SUN2, SUPT16H, SUPT20H, SUPT3H, SUPT4H1, SUPT5H,
SUPT6H, SUPV3L1, SURF1, SURF2, SURF4, SURF6, SUSD1, SUSD2, SUSD3, SUV39H1, SUV39H2, SUZ12, SVBP, SVIL, SVIL-AS1, SVIP, SVOP, SVOPL, SWI5, SWSAP1, SWT1, SYAP1, SYBU, SYCE1, SYCE1L,
SYCE2, SYCE3, SYCN, SYCP1, SYCP2, SYCP3, SYDE1, SYDE2, SYF2, SYK, SYMPK, SYN3, SYNC, SYNCRIP, SYNDIG1L, SYNE2, SYNE3, SYNE4, SYNGAP1, SYNGR1, SYNGR2, SYNGR3, SYNGR4, SYNJ1, SYNJ2,
SYNPO2L-AS1, SYNRG, SYP, SYP-AS1, SYPL1, SYPL1P2, SYPL2, SYSRN, SYT10, SYT12, SYT17, SYT2, SYT4, SYT5, SYT7, SYT8, SYTL1, SYTL2, SYTL4, SYVN1, SZRD1, SZT2, TAB1, TAB2, TAB3,
TAC1, TACC1, TACC2, TACC3, TACR1, TACR3, TADA2A, TADA2B, TADA3, TAF10, TAF12, TAF13, TAF15, TAF1A, TAF1B, TAF1D, TAF2, TAF3, TAF4, TAF5, TAF5L, TAF6, TAF6L, TAF7, TAF8,
TAF9, TAF9B, TAFA2, TAFA5-AS1, TAFAZZIN, TAGAP-AS1, TAGLN, TAGLN2, TAL1, TALDO1, TAMALIN, TAMM41, TANAR, TANGO2, TANGO6, TANK, TAOK1, TAOK2, TAP1, TAP2, TAPBP, TAPT1, TAPT1-AS1, TARBP2, TARDBP,
TARID, TARS1, TARS3, TAS1R1, TAS1R3, TASOR, TASOR2, TAT, TAT-AS1, TATDN1, TATDN2, TATDN3, TAX1BP1, TAX1BP1-AS1, TAX1BP3, TBC1D1, TBC1D10A, TBC1D10B, TBC1D10C, TBC1D13, TBC1D14, TBC1D15, TBC1D16, TBC1D17, TBC1D19,
TBC1D2, TBC1D20, TBC1D22A, TBC1D22B, TBC1D23, TBC1D24, TBC1D25, TBC1D2B, TBC1D31, TBC1D32, TBC1D3P5, TBC1D5, TBC1D8, TBC1D8-AS1, TBC1D9B, TBCB, TBCC, TBCCD1, TBCD, TBCEL, TBK1, TBKBP1, TBL1X, TBL1XR1, TBL2,
TBL3, TBP, TBPL1, TBR1, TBX1, TBX10, TBX15, TBX18, TBX2, TBX21, TBX4, TBX6, TBXA2R, TBXAS1, TCAF1, TCAIM, TCAM1P, TCAP, TCEA1, TCEA2, TCEA3, TCEAL1, TCEAL4, TCEANC2, TCERG1,
TCF12, TCF19, TCF21, TCF23, TCF25, TCF3, TCF4, TCF7, TCFL5, TCHP, TCIRG1, TCOF1, TCP1, TCP11, TCP11L1, TCP11L2, TCTN1, TCTN2, TCTN3, TDH, TDH-AS1, TDP1, TDP2, TDRD10, TDRD12,
TDRD3, TDRD6, TDRD6-AS1, TDRG1, TDRKH, TDRKH-AS1, TDRP, TEAD1, TEAD2, TEAD3, TEAD4, TEC, TECPR1, TECPR2, TECR, TEDC1, TEDC2, TEDC2-AS1, TEF, TEFM, TEKT2, TEKTIP1, TELO2, Telomerase-vert, TEN1,
TEN1-CDK3, TENT2, TENT4A, TENT4B, TENT5A, TENT5C-DT, TEP1, TEPSIN, TERB1, TERB2, TERC, TERF2, TERLR1, TESC, TESK1, TESK2, TESMIN, TESPA1, TET1, TET2, TET3, TEX10, TEX14, TEX14BP, TEX2,
TEX22, TEX261, TEX264, TEX29, TEX30, TEX38, TEX46, TEX54, TEX9, TF, TFAM, TFAP2A, TFAP2E, TFAP4, TFB1M, TFB2M, TFB2MP1, TFCP2, TFDP2, TFE3, TFEB, TFF3, TFG, TFIP11, TFIP11-DT,
TFR2, TFRC, TGDS, TGFA, TGFB1I1, TGFB2, TGFB3, TGFBI, TGFBR1, TGFBR3L, TGFBRAP1, TGIF1, TGIF2, TGIF2-RAB5IF, TGILR, TGM1, TGM2, TGM4, TGM5, TGOLN2, TGS1, TH, TH2LCRR, THADA, THAP11,
THAP12, THAP12P3, THAP12P8, THAP2, THAP3, THAP4, THAP5, THAP6, THAP7, THAP7-AS1, THAP8, THAP9-AS1, THBS1, THBS2, THBS3, THBS3-AS1, THBS4, THEM4, THEM5, THEM6, THNSL1, THOC1, THOC5, THOC6, THOC7,
THOP1, THPO, THRA, THRAP3, THRB, THRSP, THSD4, THSD7B, THTPA, THUMPD1, THUMPD2, THUMPD3, THUMPD3-AS1, THY1, TIA1, TIAL1, TIAM2, TICAM1, TICAM2, TICRR, TIE1, TIFA, TIFAB, TIGAR, TIGD1,
TIGD2, TIGD3, TIGD4, TIGD5, TIGD6, TIGD7, TIMELESS, TIMM10B, TIMM13, TIMM17A, TIMM17B, TIMM21, TIMM22, TIMM23, TIMM23B, TIMM29, TIMM44, TIMM50, TIMM8A, TIMMDC1, TIMP1, TIMP2, TINAGL1, TINF2, TIPARP,
TIPE1, TIPE3, TIPIN, TIPRL, TIRAP, TIRAP-AS1, TJAP1, TJP1, TJP2, TJP3, TK1, TK2, TKFC, TKT, TKTL2, TLCD1, TLCD2, TLCD3A, TLCD3B, TLCD4, TLCD4-RWDD3, TLCD5, TLDC2, TLE1, TLE1-DT,
TLE2, TLE3, TLE4, TLE5, TLE6, TLE7, TLK1, TLK2, TLL2, TLN1, TLN2, TLNRD1, TLR4, TLR9, TLX1, TLX1NB, TLX2, TM2D1, TM2D2, TM2D3, TM4SF1, TM4SF19, TM4SF19-AS1, TM6SF1, TM7SF2,
TM9SF1, TM9SF2, TM9SF4, TMA16, TMA7, TMBIM1, TMBIM4, TMBIM6, TMC2, TMC4, TMC6, TMC7, TMC8, TMCC1, TMCC1-DT, TMCC2, TMCO1, TMCO2, TMCO4, TMCO6, TMED1, TMED10, TMED2, TMED4, TMED5,
TMED8, TMED9, TMEFF2, TMEM105, TMEM106A, TMEM106B, TMEM106C, TMEM107, TMEM109, TMEM109-DT, TMEM11, TMEM11-DT, TMEM114, TMEM116, TMEM120A, TMEM120B, TMEM121, TMEM121B, TMEM123, TMEM123-DT, TMEM126A, TMEM126B, TMEM127, TMEM128, TMEM129,
TMEM131, TMEM131L, TMEM132A, TMEM132D-AS1, TMEM134, TMEM135, TMEM138, TMEM143, TMEM145, TMEM147, TMEM147-AS1, TMEM14A, TMEM14B, TMEM14B-DT, TMEM14C, TMEM150A, TMEM151B, TMEM154, TMEM161A, TMEM161B-DT, TMEM163, TMEM164, TMEM167A, TMEM167B, TMEM167B-DT,
TMEM168, TMEM169, TMEM170A, TMEM170B, TMEM175, TMEM177, TMEM178B, TMEM179, TMEM179B, TMEM18, TMEM18-DT, TMEM182, TMEM183A, TMEM184A, TMEM184B, TMEM185B, TMEM186, TMEM187, TMEM191A, TMEM191C, TMEM192, TMEM198, TMEM198B, TMEM200A, TMEM200B,
TMEM200C, TMEM203, TMEM205, TMEM208, TMEM209, TMEM214, TMEM216, TMEM217, TMEM221, TMEM222, TMEM223, TMEM230, TMEM231, TMEM232, TMEM234, TMEM235, TMEM237, TMEM238, TMEM243, TMEM248, TMEM25, TMEM250, TMEM254, TMEM256, TMEM258,
TMEM259, TMEM26, TMEM26-AS1, TMEM260, TMEM263, TMEM263-DT, TMEM266, TMEM267, TMEM268, TMEM272, TMEM273, TMEM274P, TMEM33, TMEM35B, TMEM37, TMEM38A, TMEM39A, TMEM39B, TMEM40, TMEM41A, TMEM41B, TMEM42, TMEM43, TMEM44, TMEM45A,
TMEM45B, TMEM50B, TMEM51, TMEM51-AS1, TMEM51-AS2, TMEM52, TMEM53, TMEM59, TMEM59L, TMEM60, TMEM62, TMEM63A, TMEM63B, TMEM64, TMEM65, TMEM67, TMEM68, TMEM69, TMEM70, TMEM72-AS1, TMEM74B, TMEM79, TMEM80, TMEM86A, TMEM86B,
TMEM87A, TMEM87B, TMEM89, TMEM9, TMEM91, TMEM92, TMEM94, TMEM97, TMEM97P1, TMEM98, TMEM9B, TMIE, TMIGD3, TMOD2, TMPO, TMPO-AS1, TMPOP2, TMPPE, TMPRSS12, TMPRSS13, TMPRSS3, TMPRSS4, TMPRSS5, TMPRSS6, TMPRSS9,
TMSB10, TMSB4X, TMTC1, TMTC2, TMTC4, TMUB1, TMUB2, TMX3, TMX4, TNC, TNF, TNFAIP1, TNFAIP3, TNFAIP8, TNFRSF10A, TNFRSF10A-DT, TNFRSF10B, TNFRSF10C, TNFRSF11A, TNFRSF12A, TNFRSF13C, TNFRSF14, TNFRSF18, TNFRSF1A, TNFRSF1B,
TNFRSF25, TNFRSF4, TNFRSF8, TNFSF13, TNFSF14, TNIK, TNIP1, TNK1, TNK2, TNKS, TNKS2-DT, TNNC1, TNNC2, TNNI3, TNNT1, TNNT2, TNPO1, TNPO2, TNPO3, TNRC18, TNRC6A, TNRC6B, TNRC6C, TNRC6C-AS1, TNS1,
TNS2, TNS2-AS1, TNS3, TNXB, TOB1, TOB1-AS1, TOB2, TOE1, TOLLIP, TOM1, TOM1L1, TOM1L2, TOMM20P3, TOMM22, TOMM40, TOMM40L, TOMM6, TOMM7, TONSL, TOP1, TOP1MT, TOP2A, TOP2B, TOP3A, TOP3B,
TOP6BL, TOPAZ1, TOPBP1, TOR1A, TOR1AIP1, TOR1B, TOR2A, TOR3A, TOR4A, TOX-DT, TOX2, TOX3, TOX4, TP53, TP53BP1, TP53BP2, TP53I11, TP53I13, TP53I3, TP53INP1, TP53INP2, TP53TG1, TP53TG3GP, TP53TG5, TP73,
TP73-AS2, TPBG, TPCN1, TPCN2, TPD52, TPD52L1, TPD52L2, TPGS1, TPGS2, TPH2, TPI1, TPI1P2, TPK1, TPM1, TPM2, TPM3, TPM3P9, TPM4, TPMT, TPO, TPP1, TPP2, TPPP2, TPPP3, TPR,
TPRA1, TPRKB, TPRN, TPSP1, TPSP2, TPT1, TPT1P5, TPTE, TPTEP1, TRA2A, TRA2B, TRABD, TRABD2B, TRADD, TRAF1, TRAF2, TRAF3, TRAF3IP2, TRAF3IP2-AS1, TRAF4, TRAF6, TRAF7, TRAJ35, TRAJ46, TRAJ47,
TRAJ49, TRAK1, TRAK2, TRAM1, TRAM2, TRAM2-AS1, TRAP1, TRAPPC1, TRAPPC10, TRAPPC11, TRAPPC12, TRAPPC13, TRAPPC14, TRAPPC2, TRAPPC2B, TRAPPC2L, TRAPPC3, TRAPPC4, TRAPPC8, TRAPPC9, TRAV13-1, TRAV33, TRAV4, TRBJ2-5, TRBJ2-6,
TRBJ2-7, TRBV6-6, TRBV7-3, TRBV7-9, TRCG1P, TRCR1, TRDMT1, TRDN, TRDV1, TREH, TREML1, TREML2, TRERF1, TRGV2, TRGV7, TRHDE, TRIAP1, TRIB1, TRIB2, TRIB3, TRIM11, TRIM11-AS1, TRIM13, TRIM14, TRIM15,
TRIM16, TRIM16L, TRIM17, TRIM2, TRIM23, TRIM24, TRIM25, TRIM26, TRIM27, TRIM28, TRIM29, TRIM3, TRIM33, TRIM35, TRIM36, TRIM37, TRIM39, TRIM4, TRIM41, TRIM44, TRIM45, TRIM46, TRIM47, TRIM50, TRIM52,
TRIM54, TRIM56, TRIM59, TRIM59-IFT80, TRIM62, TRIM65, TRIM67, TRIM67-AS1, TRIM7, TRIM72, TRIM75, TRIM9, TRIO, TRIOBP, TRIP10, TRIP11, TRIP12, TRIP13, TRIP6, TRIQK, TRIT1, TRMT1, TRMT10A, TRMT10C, TRMT11,
TRMT112, TRMT1L, TRMT2A, TRMT44, TRMT5, TRMT61A, TRMT61B, TRMT9B, TRMU, TRNAU1AP, TRNP1, TRNT1, TROAP, TROAP-AS1, TRPC2, TRPC3, TRPC4AP, TRPM1, TRPM2, TRPM3, TRPM4, TRPM6, TRPM7, TRPT1, TRPV2,
TRPV3, TRPV4, TRPV6, TRRAP, TRUB1, TRUB2, TSACC, TSC1, TSC2, TSC22D1, TSC22D1-AS1, TSC22D2, TSC22D3, TSEN15, TSEN34, TSEN54, TSFM, TSG101, TSGA10, TSHZ1, TSHZ2, TSKS, TSKU, TSKU-AS1, TSLIG1,
TSLIG2, TSLIG3C, TSLP, TSN, TSNAXIP1, TSPAN10, TSPAN11, TSPAN12, TSPAN13, TSPAN14, TSPAN16, TSPAN17, TSPAN18, TSPAN31, TSPAN32, TSPAN4, TSPAN9, TSPEAR, TSPEAR-AS1, TSPO, TSPOAP1, TSPOAP1-AS1, TSPY26P, TSPYL2, TSR1,
TSSC4, TSSK1B, TSSK3, TSSK6, TST, TSTD1, TSTD2, TSTD3, TTBK1, TTBK2, TTC1, TTC12, TTC12-DT, TTC13, TTC14, TTC14-DT, TTC16, TTC17, TTC19, TTC21A, TTC21B, TTC22, TTC23, TTC23L, TTC23L-AS1,
TTC24, TTC27, TTC28, TTC28-AS1, TTC29, TTC3, TTC32, TTC33, TTC34, TTC36-AS1, TTC39A, TTC39A-AS1, TTC39B, TTC4, TTC41P, TTC6, TTC7A, TTC7B, TTC8, TTC9, TTC9-DT, TTC9C, TTI1, TTI2, TTK,
TTL, TTLL1, TTLL12, TTLL2, TTLL3, TTLL4, TTLL5, TTLL6, TTLL7, TTLL9, TTPAL, TTR, TTYH1, TTYH2, TTYH3, TUB-AS1, TUBA1B, TUBA1C, TUBA3FP, TUBA4A, TUBAP4, TUBB, TUBB2A, TUBB2B, TUBB3,
TUBB4B, TUBB6, TUBD1, TUBG1, TUBG2, TUBGCP2, TUBGCP3, TUBGCP4, TUBGCP5, TUBGCP6, TUFM, TUFMP1, TUFT1, TUG1, TULP1, TULP2, TULP3, TULP4, TUSC2, TUSC3, TUT1, TUT4, TUT7, TVP23C, TVP23C-CDRT4,
TWF1, TWF2, TWIST2, TWNK, TWSG1-DT, TXLNA, TXLNG, TXLNGY, TXN2, TXNDC11, TXNDC12, TXNDC15, TXNDC17, TXNDC5, TXNDC9, TXNIP, TXNL1, TXNL4A, TXNL4B, TXNRD1, TXNRD2, TYK2, TYMP, TYMS, TYRO3,
TYROBP, TYSND1, TYW1, TYW3, TYW5, TZMP1, U2AF1L4, U2AF2, U2SURP, U2SURP-AS1, U47924.1, U47924.2, U62317.1, UACA, UAP1, UAP1L1, UBA1, UBA5, UBAC1, UBAC2, UBAC2-AS1, UBALD1, UBAP1, UBAP1L, UBAP2,
UBAP2L, UBB, UBC, UBE2A, UBE2B, UBE2C, UBE2D2, UBE2D3, UBE2D4, UBE2E1, UBE2E2, UBE2E2-DT, UBE2E3, UBE2F, UBE2F-SCLY, UBE2G1, UBE2G2, UBE2H, UBE2I, UBE2J1, UBE2J2, UBE2K, UBE2L3, UBE2L5, UBE2L6,
UBE2M, UBE2N, UBE2O, UBE2Q1, UBE2Q2, UBE2Q2P1, UBE2Q2P6, UBE2R2, UBE2S, UBE2V1, UBE2V2, UBE2Z, UBE3A, UBE3B, UBE3C, UBE3D, UBE4A, UBE4B, UBFD1, UBIAD1, UBL4A, UBL5, UBL7, UBLCP1, UBN1,
UBN2, UBOX5, UBOX5-AS1, UBP1, UBQLN1, UBQLN1-AS1, UBQLN4, UBR1, UBR3, UBR4, UBR7, UBTD1, UBTD2, UBTF, UBXN1, UBXN10, UBXN10-AS1, UBXN11, UBXN2A, UBXN2B, UBXN4, UBXN6, UBXN7, UBXN8, UCA1,
UCHL1, UCHL1-DT, UCHL3, UCHL5, UCK1, UCK2, UCKL1, UCN2, UCP1, UCP2, UCP3, UEVLD, UFD1, UFD1-AS1, UFL1, UFM1, UGCG, UGDH, UGDH-AS1, UGGT2, UGP2, UGT2B7, UHMK1, UHRF1, UHRF2,
UICLM, UIMC1, ULBP2, ULK3, ULK4, UMAD1, UMODL1, UMPS, UNC119, UNC13D, UNC45A, UNC50, UNC5A, UNC5B, UNC5B-AS1, UNC5C, UNC5CL, UNC79, UNC80, UNC93A, UNC93B1, UNC93B6, UNC93B8, UNG, UNK,
UNKL, UPB1, UPF1, UPF2, UPF3A, UPF3B, UPK1A, UPP2, UQCC1, UQCC3, UQCC5, UQCC6, UQCR10, UQCR11, UQCRB-AS1, UQCRC1, UQCRC2, UQCRFS1-DT, UQCRH, UQCRQ, URAHP, URB1, URB2, URGCP, URI1,
URM1, UROC1, UROD, UROS, USB1, USE1, USF1, USF2, USH1C, USHBP1, USP1, USP10, USP11, USP12, USP13, USP14, USP15, USP16, USP19, USP2, USP2-AS1, USP20, USP21, USP22, USP24,
USP25, USP27X, USP27X-DT, USP3, USP30, USP31, USP32, USP33, USP34, USP34-DT, USP35, USP36, USP37, USP38, USP38-DT, USP39, USP4, USP40, USP41P, USP42, USP43, USP45, USP46, USP47, USP48,
USP49, USP51, USP53, USP54, USP6NL, USP6NL-AS1, USP7, USP7-AS1, USP8, USP9X, UST, UTP11, UTP14A, UTP15, UTP18, UTP23, UTP3, UTP4, UTP6, UTRN, UTS2B, UVRAG, UVSSA, UXS1, UXT,
UXT-AS1, VAC14, VAMP1, VAMP2, VAMP3, VAMP4, VAMP5, VAMP7, VAMP8, VANGL1, VAPA, VARS1, VARS2, VASH1, VASH2, VASP, VAT1, VAT1L, Vault, Vault-3, VAV1, VAV2, VAV3, VAX2, VCAN,
VCF1, VCF2, VCL, VCP, VCPIP1, VCPKMT, VDAC1, VDAC2, VDAC3, VDR, VEGFA, VEGFB, VENTX, VEPH1, VESTAR, VEZF1, VEZT, VGF, VGLL3, VGLL4, VHL, VIL1, VILL, VIM, VIPAS39,
VIPR1, VIRMA, VIRMA-DT, VKORC1, VKORC1L1, VLDLR, VLDLR-AS1, VMA12, VMA21, VMA22, VMP1, VN1R106P, VN1R107P, VN1R35P, VN1R92P, VOPP1, VPS11, VPS13A-AS1, VPS13B-DT, VPS13D, VPS16, VPS18, VPS26B, VPS26C, VPS28,
VPS29, VPS33A, VPS33B, VPS33B-DT, VPS35, VPS35L, VPS36, VPS37A, VPS37B, VPS37C, VPS37D, VPS39, VPS41, VPS45, VPS4A, VPS4B, VPS51, VPS51P11, VPS52, VPS53, VPS54, VPS72, VPS8, VPS9D1, VRK1,
VRK3, VRTN, VSIG10, VSIG10L, VSIG8, VSIR, VSNL1, VSTM2A, VSTM2B-DT, VSTM2L, VSTM4, VSTM5, VSX1, VTA1, VTI1A, VTI1B, VTRNA2-1, VWA1, VWA3A, VWA5B2, VWA7, VWA8, VWA8-AS1, VWCE, VWFP1,
WAC, WAPL, WAPL-DT, WARS1, WARS2-AS1, WAS, WASF2, WASH3P, WASHC2A, WASHC2C, WASHC2FP, WASHC3, WASHC4, WASHC5, WASL, WASL-DT, WBP1, WBP2, WBP4, WDCP, WDFY3, WDFY3-AS2, WDFY4, WDHD1, WDPCP,
WDR1, WDR11, WDR11-DT, WDR12, WDR13, WDR18, WDR19, WDR20, WDR24, WDR25, WDR26, WDR27, WDR3, WDR31, WDR33, WDR35-DT, WDR36, WDR37, WDR38, WDR4, WDR41, WDR43, WDR45, WDR45B, WDR46,
WDR48, WDR5, WDR53, WDR54, WDR55, WDR59, WDR6, WDR62, WDR7, WDR7-OT1, WDR70, WDR73, WDR74, WDR77, WDR81, WDR82, WDR83, WDR83OS, WDR86, WDR87BP, WDR88, WDR89, WDR90, WDR91, WDR93,
WDR97, WDTC1, WEE1, WEE2-AS1, WFDC1, WFDC2, WFDC3, WFDC5, WFIKKN1, WFIKKN2, WHAMM, WHR1, WHRN, WIPF1, WIPF2, WIPF3, WIPI1, WIPI2, WIZ, WNK2, WNK4, WNT1, WNT10A, WNT10B, WNT2B,
WNT3, WNT4, WNT5B, WNT7A, WNT7B, WRAP53, WRAP73, WRNIP1, WSB1, WSB2, WSCD1, WSCD2, WT1, WT1-AS, WTAP, WWC1, WWC2, WWC2-AS2, WWP1-AS1, WWP2, WWTR1, WWTR1-AS1, XAF1, XAGE3, XAGE5,
XBP1, XG, XIAP, XK, XKR4-AS1, XKR8, XKR9, XNDC1N, XPNPEP1, XPO1, XPO4, XPO5, XPO6, XPO7, XPOT, XPOTP1, XRCC1, XRCC2, XRCC3, XRCC4, XRCC5, XRCC6, XRN2, XRRA1, XTBD1,
XXYLT1, XYLB, XYLT1, XYLT2, YAE1, YAE1-DT, YAF2, YAP1, YAP1-DT, YARS1, YARS2, YBEY, YBX1, YBX1P4, YBX2, YBX3, YEATS2, YEATS4, YES1, YIF1A, YIPF2, YIPF3, YIPF4, YIPF5, YIPF6,
YIPF7, YJU2B, YKT6, YME1L1, YOD1, YPEL1, YPEL2, YPEL3, YPEL4, YPEL5, YRDC, YTHDC1, YTHDC2, YTHDF1, YTHDF2, YTHDF3, YWHAE, YWHAG, YWHAH, YWHAQ, YWHAQP5, YWHAZ, YY1, YY1AP1, Y_RNA,
Z69720.1, Z93241.1, Z93930.2, Z94721.1, Z95114.4, Z98752.4, Z98884.1, Z98884.2, Z99572.1, Z99774.1, ZACN, ZAP70, ZAR1, ZAR1L, ZBED11, ZBED3, ZBED3-AS1, ZBED4, ZBED5, ZBED5-AS1, ZBED6, ZBED8, ZBED8L, ZBP1, ZBTB1,
ZBTB10, ZBTB11, ZBTB12, ZBTB14, ZBTB17, ZBTB2, ZBTB20, ZBTB21, ZBTB22, ZBTB25, ZBTB26, ZBTB3, ZBTB32, ZBTB34, ZBTB35, ZBTB37, ZBTB38, ZBTB4, ZBTB41, ZBTB42, ZBTB43, ZBTB44, ZBTB44-DT, ZBTB45, ZBTB46,
ZBTB47, ZBTB48, ZBTB49, ZBTB5, ZBTB6, ZBTB7A, ZBTB7B, ZBTB7C, ZBTB8B, ZBTB9, ZC3H10, ZC3H12A, ZC3H12C, ZC3H12D, ZC3H14, ZC3H15, ZC3H18, ZC3H4, ZC3H6, ZC3H7A, ZC3H7B, ZC3H8, ZC3HAV1, ZC3HAV1L, ZC3HC1,
ZCCHC10, ZCCHC14, ZCCHC17, ZCCHC2, ZCCHC24, ZCCHC4, ZCCHC7, ZCCHC8, ZCRB1, ZCWPW1, ZCWPW2, ZDBF2, ZDHHC1, ZDHHC11, ZDHHC12, ZDHHC14, ZDHHC16, ZDHHC17, ZDHHC18, ZDHHC19, ZDHHC2, ZDHHC20, ZDHHC20P2, ZDHHC22, ZDHHC24,
ZDHHC3, ZDHHC4, ZDHHC5, ZDHHC6, ZDHHC7, ZDHHC8, ZDHHC8BP, ZDHHC9, ZEB1, ZEB1-AS1, ZEB2, ZEB2-AS1, ZER1, ZFAND1, ZFAND2A, ZFAND2A-DT, ZFAND2B, ZFAND3, ZFAND3-DT, ZFAND4, ZFAND5, ZFAND6, ZFAS1, ZFAT, ZFC3H1,
ZFHX2, ZFHX3, ZFHX3-AS1, ZFHX4, ZFP1, ZFP14, ZFP28-DT, ZFP30, ZFP36, ZFP36L1, ZFP36L2, ZFP37, ZFP57, ZFP62, ZFP64, ZFP69, ZFP69B, ZFP82, ZFP90, ZFP91, ZFP91P1, ZFPL1, ZFPM1, ZFPM2, ZFR,
ZFR2, ZFTA, ZFTRAF1, ZFX, ZFX-AS1, ZFY, ZFYVE16, ZFYVE19, ZFYVE21, ZFYVE26, ZFYVE28, ZFYVE9, ZG16B, ZGPAT, ZGRF1, ZHX1, ZHX1-C8orf76, ZHX2, ZHX3, ZIC2, ZIC4, ZIC5, ZIK1, ZKSCAN1, ZKSCAN2,
ZKSCAN2-DT, ZKSCAN3, ZKSCAN5, ZKSCAN7, ZKSCAN8, ZMAT1, ZMAT2, ZMAT3, ZMAT5, ZMIZ1, ZMIZ1-AS1, ZMIZ2, ZMYM2, ZMYM3, ZMYM4, ZMYM5, ZMYM6, ZMYND10, ZMYND11, ZMYND12, ZMYND15, ZMYND8, ZNF10, ZNF101, ZNF106,
ZNF107, ZNF12, ZNF121, ZNF133, ZNF134, ZNF138, ZNF140, ZNF142, ZNF143, ZNF143-AS1, ZNF146, ZNF148, ZNF154, ZNF16, ZNF165, ZNF174, ZNF18, ZNF180, ZNF181, ZNF19, ZNF2, ZNF20, ZNF200, ZNF202, ZNF205,
ZNF207, ZNF212, ZNF213, ZNF213-AS1, ZNF217, ZNF219, ZNF22-AS1, ZNF222, ZNF223, ZNF225-AS1, ZNF227, ZNF23, ZNF230, ZNF230-DT, ZNF232, ZNF232-AS1, ZNF233, ZNF234, ZNF235, ZNF236, ZNF236-DT, ZNF24, ZNF248, ZNF25-DT, ZNF250,
ZNF252P, ZNF252P-AS1, ZNF260, ZNF263, ZNF264, ZNF266, ZNF267, ZNF271P, ZNF273, ZNF274, ZNF276, ZNF280A, ZNF280B, ZNF280D, ZNF281, ZNF282, ZNF283, ZNF284, ZNF292, ZNF295-AS1, ZNF3, ZNF300, ZNF300P1, ZNF304, ZNF311,
ZNF316, ZNF317, ZNF318, ZNF319, ZNF32, ZNF320, ZNF321P, ZNF322, ZNF324, ZNF326, ZNF329, ZNF331, ZNF335, ZNF337, ZNF337-AS1, ZNF33B, ZNF341-AS1, ZNF343, ZNF345, ZNF346, ZNF35, ZNF350-AS1, ZNF354A, ZNF354B, ZNF362,
ZNF367, ZNF37A, ZNF382, ZNF383, ZNF384, ZNF385A, ZNF385B, ZNF385C, ZNF385D, ZNF391, ZNF394, ZNF395, ZNF397, ZNF398, ZNF407, ZNF407-AS1, ZNF408, ZNF41, ZNF410, ZNF414, ZNF419, ZNF420, ZNF423, ZNF425, ZNF426,
ZNF426-DT, ZNF428, ZNF431, ZNF432, ZNF433-AS1, ZNF436, ZNF436-AS1, ZNF438, ZNF439, ZNF440, ZNF443, ZNF444, ZNF445, ZNF446, ZNF45, ZNF451, ZNF460-AS1, ZNF461, ZNF467, ZNF473, ZNF473-AS1, ZNF48, ZNF487, ZNF488, ZNF490,
ZNF496, ZNF500, ZNF501, ZNF502, ZNF503, ZNF503-AS2, ZNF507, ZNF511, ZNF511-PRAP1, ZNF512, ZNF512B, ZNF513, ZNF514, ZNF516, ZNF516-AS1, ZNF516-DT, ZNF517, ZNF518A, ZNF521, ZNF524, ZNF525, ZNF526, ZNF528-AS1, ZNF529, ZNF529-AS1,
ZNF530, ZNF536, ZNF540, ZNF543, ZNF544, ZNF546, ZNF547, ZNF548, ZNF550, ZNF551, ZNF552, ZNF554, ZNF555, ZNF556, ZNF557, ZNF558, ZNF561, ZNF561-AS1, ZNF562, ZNF564, ZNF565, ZNF566, ZNF566-AS1, ZNF567, ZNF568,
ZNF569, ZNF56P, ZNF57, ZNF570, ZNF571, ZNF573, ZNF574, ZNF575, ZNF576, ZNF578, ZNF579, ZNF580, ZNF581, ZNF582, ZNF582-DT, ZNF583, ZNF584, ZNF585A, ZNF585B, ZNF587B, ZNF592, ZNF593OS, ZNF594-DT, ZNF595, ZNF598,
ZNF600, ZNF603P, ZNF605, ZNF607, ZNF608, ZNF609, ZNF610, ZNF611, ZNF613, ZNF614, ZNF616, ZNF619, ZNF620, ZNF621, ZNF622, ZNF623, ZNF625, ZNF626, ZNF627, ZNF628, ZNF629, ZNF638, ZNF639, ZNF641, ZNF644,
ZNF646, ZNF649, ZNF649-AS1, ZNF652, ZNF652-AS1, ZNF653, ZNF654, ZNF655, ZNF658, ZNF662, ZNF664, ZNF667, ZNF667-AS1, ZNF668, ZNF669, ZNF671, ZNF672, ZNF674, ZNF675, ZNF677, ZNF678, ZNF680, ZNF684, ZNF687, ZNF688,
ZNF689, ZNF69, ZNF691, ZNF691-DT, ZNF692, ZNF695, ZNF696, ZNF697, ZNF699, ZNF70, ZNF700, ZNF703, ZNF704, ZNF706, ZNF71, ZNF710, ZNF710-AS1, ZNF711, ZNF713, ZNF714, ZNF721, ZNF736, ZNF74, ZNF740, ZNF746,
ZNF747-DT, ZNF749, ZNF750, ZNF75A, ZNF76, ZNF761, ZNF763, ZNF764, ZNF765, ZNF766, ZNF767P, ZNF768, ZNF77, ZNF770, ZNF771, ZNF774, ZNF775, ZNF775-AS1, ZNF777, ZNF778, ZNF778-DT, ZNF780A, ZNF780B, ZNF782, ZNF783,
ZNF785, ZNF786, ZNF787, ZNF79, ZNF790, ZNF792, ZNF799, ZNF8, ZNF8-DT, ZNF8-ERVK3-1, ZNF800, ZNF804B, ZNF805, ZNF808, ZNF813, ZNF816, ZNF816-ZNF321P, ZNF821, ZNF83, ZNF830, ZNF831, ZNF833P, ZNF836, ZNF837, ZNF839,
ZNF84, ZNF84-DT, ZNF841, ZNF843, ZNF844, ZNF845, ZNF850, ZNF850-DT, ZNF852, ZNF853, ZNF860, ZNF862, ZNF865, ZNF875, ZNF878, ZNF880, ZNF890P, ZNF92, ZNFX1, ZNHIT1, ZNHIT3, ZNHIT6, ZNRD2, ZNRF1, ZNRF2,
ZNRF3, ZNRF3-AS1, ZP3, ZPBP, ZPLD2P, ZPR1, ZRANB2, ZRANB2-DT, ZRANB3, ZSCAN12, ZSCAN16, ZSCAN16-AS1, ZSCAN2, ZSCAN21, ZSCAN22, ZSCAN23, ZSCAN25, ZSCAN26, ZSCAN29, ZSCAN30, ZSCAN31, ZSCAN32, ZSCAN5A, ZSCAN5A-AS1, ZSCAN9,
ZSWIM3, ZSWIM4, ZSWIM6, ZSWIM7, ZSWIM8, ZSWIM8-AS1, ZSWIM9, ZWILCH, ZWINT, ZXDC, ZYX, ZZEF1, ZZZ3
